Organism: Arabidopsis thaliana
Source: Gene Ontology annotations
Aspect: molecular function
Evidence codes: IDA direct assay; IEA electronic annotation

Genes annotated directly (1):
- CYP82G1 (cytochrome P450, family 82, subfamily G, polypeptide 1): enables, IDA PMID:21088219; IEA

GO term: 4,8,12-trimethyltrideca-1,3,7,11-tetraene synthase activity
Catalysis of the reaction: (EE)-geranyllinalool + NADPH + O2 = 4,8,12-trimethyl-1,3,7,11-tridecatetraene + NADP+ + 2 H2O. It is unknown whether this reaction proceeds by the direct release of the 4-carbon compound but-1-en-3-one, or whether the substrate is first degraded to C18-farnesylacetone and then cleaved to produce 4,8,12-trimethyl-1,3,7,11-tridecatetraene (TMTT) and acetone.
Identifier: GO:0097007
Synonyms: 4,8,12-trimethyl-1,3,7,11-tridecatetraene synthase activity; TMTT synthase activity
Parent terms: is a oxidoreductase activity, acting on paired donors, with incorporation or reduction of molecular oxygen, NAD(P)H as one donor, and incorporation of one atom of oxygen
